Organism: Homo sapiens
Source: Harmonizome dataset GO Biological Process Annotations 2023
Set type: biological process
Association: gene-biological process associations from curated gene annotations
Measurement: association by literature curation

Genes (112):
- ABI2 (abl interactor 2)
- AJUBA (ajuba LIM protein)
- ANK1 (ankyrin 1)
- APOE (apolipoprotein E)
- ARAP3 (ArfGAP with RhoGAP domain, ankyrin repeat and PH domain 3)
- ARHGAP21 (Rho GTPase activating protein 21)
- ARHGAP4 (Rho GTPase activating protein 4)
- BIN1 (bridging integrator 1)
- BRWD1 (bromodomain and WD repeat domain containing 1)
- BRWD3 (bromodomain and WD repeat domain containing 3)
- CAMSAP1 (calmodulin regulated spectrin associated protein 1)
- CAPZB (capping actin protein of muscle Z-line subunit beta)
- CCL11 (C-C motif chemokine ligand 11)
- CCL13 (C-C motif chemokine ligand 13)
- CCL2 (C-C motif chemokine ligand 2)
- CCL24 (C-C motif chemokine ligand 24)
- CCL3 (C-C motif chemokine ligand 3)
- CCL7 (C-C motif chemokine ligand 7)
- CDC42BPB (CDC42 binding protein kinase beta)
- CECR2 (CECR2 histone acetyl-lysine reader)
- CFAP410 (cilia and flagella associated protein 410)
- CFL1 (cofilin 1)
- CNN2 (calponin 2)
- CNTNAP1 (contactin associated protein 1)
- CSPG5 (chondroitin sulfate proteoglycan 5)
- DES (desmin)
- DIAPH1 (diaphanous related formin 1)
- DIAPH3 (diaphanous related formin 3)
- DMTN (dematin actin binding protein)
- DPYSL2 (dihydropyrimidinase like 2)
- DST (dystonin)
- EPB41L3 (erythrocyte membrane protein band 4.1 like 3)
- FGD1 (FYVE, RhoGEF and PH domain containing 1)
- FGD3 (FYVE, RhoGEF and PH domain containing 3)
- FGD4 (FYVE, RhoGEF and PH domain containing 4)
- FGD5 (FYVE, RhoGEF and PH domain containing 5)
- FGD6 (FYVE, RhoGEF and PH domain containing 6)
- FITM2 (fat storage inducing transmembrane protein 2)
- FMNL2 (formin like 2)
- FMNL3 (formin like 3)
- KISS1 (KiSS-1 metastasis suppressor)
- KLHL20 (kelch like family member 20)
- KRT13 (keratin 13)
- KRT16 (keratin 16)
- KRT25 (keratin 25)
- KRT4 (keratin 4)
- KRT76 (keratin 76)
- LARP4 (La ribonucleoprotein 4)
- LIMD1 (LIM domain containing 1)
- LRCH3 (leucine rich repeats and calponin homology domain containing 3)
- MAPKAP1 (MAPK associated protein 1)
- MARK1 (microtubule affinity regulating kinase 1)
- MAST1 (microtubule associated serine/threonine kinase 1)
- MAST2 (microtubule associated serine/threonine kinase 2)
- MAST3 (microtubule associated serine/threonine kinase 3)
- MAST4 (microtubule associated serine/threonine kinase family member 4)
- MDK (midkine)
- MICAL1 (microtubule associated monooxygenase, calponin and LIM domain containing 1)
- MICAL2 (microtubule associated monooxygenase, calponin and LIM domain containing 2)
- MICAL3 (microtubule associated monooxygenase, calponin and LIM domain containing 3)
- MLST8 (MTOR associated protein MLST8)
- MRAP (melanocortin 2 receptor accessory protein)
- MTOR (mechanistic target of rapamycin kinase)
- NCKIPSD (NCK interacting protein with SH3 domain)
- NECTIN2 (nectin cell adhesion molecule 2)
- NEDD9 (neural precursor cell expressed, developmentally down-regulated 9)
- NOL3 (nucleolar protein 3)
- OBSL1 (obscurin like cytoskeletal adaptor 1)
- PACSIN1 (protein kinase C and casein kinase substrate in neurons 1)
- PACSIN2 (protein kinase C and casein kinase substrate in neurons 2)
- PACSIN3 (protein kinase C and casein kinase substrate in neurons 3)
- PAK4 (p21 (RAC1) activated kinase 4)
- PAK6 (p21 (RAC1) activated kinase 6)
- PALLD (palladin, cytoskeletal associated protein)
- PCLO (piccolo presynaptic cytomatrix protein)
- PDZD8 (PDZ domain containing 8)
- PHIP (PHIP subunit of CUL4-Ring ligase complex)
- PLCE1 (phospholipase C epsilon 1)
- PLD2 (phospholipase D2)
- PPP2R3C (protein phosphatase 2 regulatory subunit B''gamma)
- PRKCI (protein kinase C iota)
- PRPF40A (pre-mRNA processing factor 40A)
- PRR5 (proline rich 5)
- RAC1 (Rac family small GTPase 1)
- RAC3 (Rac family small GTPase 3)
- RANBP10 (RAN binding protein 10)
- RANBP9 (RAN binding protein 9)
- RHOG (ras homolog family member G)
- RHOU (ras homolog family member U)
- RICTOR (RPTOR independent companion of MTOR complex 2)
- SEMA6A (semaphorin 6A)
- SH3BGRL3 (SH3 domain binding glutamate rich protein like 3)
- SH3D19 (SH3 domain containing 19)
- SH3KBP1 (SH3 domain containing kinase binding protein 1)
- SIPA1 (signal-induced proliferation-associated 1)
- SIPA1L3 (signal induced proliferation associated 1 like 3)
- STRIP1 (striatin interacting protein 1)
- STRIP2 (striatin interacting protein 2)
- SYNE3 (spectrin repeat containing nuclear envelope family member 3)
- THY1 (Thy-1 cell surface antigen)
- TIMD4 (T cell immunoglobulin and mucin domain containing 4)
- TNFAIP3 (TNF alpha induced protein 3)
- TNIK (TRAF2 and NCK interacting kinase)
- TPM1 (tropomyosin 1)
- WASF3 (WASP family member 3)
- WDPCP (WD repeat containing planar cell polarity effector)
- WTIP (WT1 interacting protein)
- ZMYM3 (zinc finger MYM-type containing 3)
- ZMYM4 (zinc finger MYM-type containing 4)
- ZMYM6 (zinc finger MYM-type containing 6)
- ZNF135 (zinc finger protein 135)
- ZRANB1 (zinc finger RANBP2-type containing 1)

Gene set: cytoskeleton organization
A process that is carried out at the cellular level which results in the assembly, arrangement of constituent parts, or disassembly of cytoskeletal structures. (Gene Ontology, GO_0007010)
Link: http://amigo.geneontology.org/amigo/term/GO_0007010
